Organism: Mus musculus
Source: MSigDB 2026.2.Mm, Mammalian Phenotype Ontology

Members (5):
Dennd1a, Gli3, Odad3, Tmem67, Wdfy3

Set: MP_INCREASED_FOREBRAIN_SIZE
greater than average size of the anterior of the three primary divisions of the developing chordate brain or the corresponding part of the adult brain (in vertebrates, includes especially the cerebral hemispheres, the thalamus, and the hypothalamus and especially in higher vertebrates is the main control center for sensory and associative information processing, visceral functions, and voluntary motor functions)
Exact source: MP:0012139
